microRNA set: Rgs17
Species: Mus musculus
Database: miEAA, miRTarBase mature

microRNAs (12):
- mmu-miR-1903
- mmu-miR-1929-5p
- mmu-miR-26a-5p
- mmu-miR-26b-5p
- mmu-miR-34a-5p
- mmu-miR-34b-5p
- mmu-miR-34c-5p
- mmu-miR-449a-5p
- mmu-miR-449b
- mmu-miR-449c-5p
- mmu-miR-664-3p
- mmu-miR-873a-5p
